Organism: Homo sapiens
Source: Harmonizome dataset TISSUES Text-mining Tissue Protein Expression Evidence Scores
Set type: tissue
Association: protein-tissue associations from automated text-mining of biomedical literature
Measurement: association by text-mining

Genes (29):
CTSL DPP7 LGMN CTSS LAP3 CTSC CTSB CTSD DYNLL1 AMPD2 GLIS2 MRS2 PDIA3 NPC2 NPC1L1 TMPRSS15 NPC1 GAS6 P4HB LATS1 RPS6 MARCHF7 MSH6 TTN CD22
ACP3 TXN TYR HSP90AA1

Gene list: gastrodermis
The tissue lining the gut cavity of an invertebrate, which is responsible for digestion and absorption. (BRENDA Tissue and Enzyme Source Ontology, BTO_0000509)
